Phenotype: colchicine resistant
Species: Caenorhabditis elegans
Database: WormBase phenotype annotations
Description: Animals fail to respond to the concentration of colchicine that elicits a response in control animals. Alternatively, animals require increased concentration or longer exposure to this compound to elicit the response compared to control animals.
Identifier: WBPhenotype:0000487
Parent terms: is a drug resistant; is a chemical resistant

Genes whose perturbation gives this phenotype (5):
- cebp-1 (CCAAT/enhancer-binding protein homolog 1): (allele) WBPaper00038206
- mkk-4 (MAP kinase kinase mkk-4): (allele) WBPaper00038206
- pqn-41 (Polyglutamine-repeat protein pqn-41): (allele) WBPaper00038206
- pmk-3 (Mitogen-activated protein kinase pmk-3;mitogen-activated protein kinase): (allele) WBPaper00038206
- dlk-1 (Mitogen-activated protein kinase kinase kinase dlk-1): (allele) WBPaper00038206
